TNFRSF10D
Homo sapiens, Harmonizome dataset Pathway Commons Protein-Protein Interactions

tumor necrosis factor receptor superfamily, member 10d, decoy with truncated death domain. The protein encoded by this gene is a member of the TNF-receptor superfamily. This receptor contains an extracellular TRAIL-binding domain, a transmembrane domain, and a truncated cytoplamic death domain. This receptor does not induce apoptosis, and has been shown to play an inhibitory role in TRAIL-induced cell apoptosis. [provided by RefSeq, Jul 2008] (NCBI Entrez Gene Database, 8793)

Link: http://www.ncbi.nlm.nih.gov/gene/8793
Set type: interacting protein
Association: protein-protein associations from low-throughput or high-throughput protein-protein interaction data
Measurement: association by data aggregation

Genes (47):
ACLY, CALR, CASP10, COPB2, CSDE1, CYCS, DARS1, DHX9, GANAB, GSPT1, HNRNPM, HSPE1, HYOU1, IMPDH2, IQGAP1, KIF5B, LRPPRC, MARS1, MIF, MTHFD1, MTPN, MYH10, NUDC, PABPC4, PDCD6IP,
PFAS, PLS3, PSMC1, PSMD1, RANBP1, RBBP4, RHPN2, SEPHS1, SF3A1, SF3B3, SHMT2, SMC2, TKT, TNFRSF10A, TNFRSF10B, TNFSF10, TRIM28, UBC, USP5, VARS1, WDR1, XPO5
